CNS glial cell
Drosophila melanogaster, Alliance of Genome Resources curated wild-type expression

Glial cell of the central nervous system.

Identifier: FBbt:00001256
Parent terms: is a glial cell; part of central nervous system
Child terms with annotated genes: embryonic dorsal procephalic subperineural glial cell (1); CNS surface glial cell (160); cell body glial cell (60); neuropil glial cell (156); embryonic longitudinal glial cell (29); support cell of the dorsal bipolar dendritic cell (1); embryonic central brain glial cell (196); lamina anlage glial cell (5); adult CNS glial cell (92); developing satellite glial cell (3); embryonic posterior midline glial cell (23)
Further genes annotated only to more specific terms: 410

Genes expressed here (17):
- Eaat1 (Excitatory amino acid transporter 1): (embryonic stage 16, RNA in situ) PMID:12167405; (embryonic stage 17, RNA in situ) PMID:12167405
- tim (timeless): (adult stage, in situ reporter) PMID:10842219; (adult stage, immunohistochemistry) PMID:10842219
- repo (reversed polarity): (embryonic stage 11, immunohistochemistry) PMID:12835378; (embryonic stage 12, in situ reporter) PMID:11783993; 7 more
- Mes2 (Mesoderm-expressed 2): (embryonic stage 16, immunohistochemistry) PMID:17029287; (embryonic stage 15, immunohistochemistry) PMID:17029287; 4 more
- Ntan1 (N-terminal amidohydrolase 1): (embryonic stage 16, in situ reporter) PMID:28306125
- gcm2 (gcm2): (embryonic stage 14, RNA in situ) PMID:12167411; (embryonic stage 13, RNA in situ) PMID:12167411; 2 more
- Eaat2 (Excitatory amino acid transporter 2): (embryonic stage 17, RNA in situ) PMID:12167405; (embryonic stage 16, RNA in situ) PMID:12167405
- loco (locomotion defects): (embryonic stage, in situ reporter) PMID:8119121
- peb (pebbled): (embryonic stage 12, immunohistochemistry) PMID:9187140
- gcm (glial cells missing): (embryonic stage, in situ reporter) PMID:8033206
- ACOX1 (acyl-CoA oxidase 1): (pharate adult stage P12, in situ reporter) PMID:32169171; (pupal stage P5(i), in situ reporter) PMID:32169171; 29 more
- ttk (tramtrack): (embryonic stage 17, immunohistochemistry) PMID:11641231; (embryonic stage 16, immunohistochemistry) PMID:11641231
- per (period): (adult stage, immunohistochemistry) PMID:10842219
- sim (single-minded): (embryonic stage 16, in situ reporter) PMID:28306125
- sli (slit): (embryonic stage 16, in situ reporter) PMID:28306125
- trx (trithorax): (third instar larval stage, in situ reporter)
- eg (eagle): (embryonic stage 16, in situ reporter) PMID:28306125
